# WAY-627090

Organism: Homo sapiens
Source: Probes & Drugs

Targets (6):
- AMPC: biochemical pActivity 5.0
- FFP: biochemical pActivity 4.45
- L3MBTL1 (L3MBTL histone methyl-lysine binding protein 1): biochemical pActivity 4.5
- RAB9A (RAB9A, member RAS oncogene family): biochemical pActivity 5.4
- SMN1 (survival of motor neuron 1, telomeric): biochemical pActivity 5.25
- TGR: biochemical pActivity 4.25
